# response to vitamin E

Organism: Homo sapiens
Source: Gene Ontology annotations
Aspect: biological process
Evidence codes: IEA electronic annotation

Any process that results in a change in state or activity of a cell or an organism (in terms of movement, secretion, enzyme production, gene expression, etc.) as a result of a vitamin E stimulus.

Genes annotated directly: involved in, IEA (7):
ALAD BECN1 CAT CCND1 GPX1 LEP SRSF2

Further genes annotated to more specific terms (1):
COL1A1

Identifier: GO:0033197
Parent terms: is a response to vitamin; is a response to oxygen-containing compound
Child terms with annotated genes: cellular response to vitamin E (1)
